# congenital myasthenic syndrome 4A

Organism: Mus musculus
Source: Rat Genome Database disease ontology annotations
Evidence codes: IAGP association of genotype and phenotype; ISO sequence orthology

A congenital myasthenic syndrome characterized by postsynaptic neuromuscular junction defects, early-onset progressive muscle weakness, and prolonged opening and activity of the acetylcholine receptor channel that has material basis in heterozygous or rarely biallelic mutation in the CHRNE gene on chromosome 17p13.

Genes annotated directly (1):
- Chrne (cholinergic receptor, nicotinic, epsilon polypeptide): IAGP from MouseDO; ISO from OMIM; ISO from ClinVar PMID:10496269

Identifier: DOID:0110678
Synonyms: CMS1A1; CMS4A; CMS Ia1; congenital myasthenic syndrome 4A, slow-channel; Congenital Myasthenic Syndrome Type Ia1; congenital myasthenic syndrometype Ia1
Parent terms: is a autosomal dominant disease; is a autosomal recessive disease; is a congenital myasthenic syndrome 4
